Leukemia_Kiiveri08_100genes_BCR-ABLParallel
Homo sapiens, GeneSigDB

Table S3 Top 100 chi-square probe sets selected for BCR-ABL in decision tree format

Tissue: Leukemia
Study organism: Human
Platform: affy_U133A
Source paper: PMID 18410693, TableS31

Genes (76):
ABL1, ADCY3, ADGRF1, ATP10A, BAHCC1, BMPR1B, CALM1, CASP10, CCND2, CD99, CDC16, CDS2, CHN2, CNN3, CTDSPL, DCTN4, ECM1, FBXW7, FXYD5, FYN, GIMAP5, GIMAP6, GYPC, HTRA2, IDI1,
IFITM3, IFT38, IL18BP, INPP1, INPP4B, IPO11, ITGA6, ITGAE, JCHAIN, JPH1, LAIR1, LCP2, LIMD1, LTBR, MMP28, MUC4, MYO5C, NIBAN1, NR3C2, NREP, NRP1, PAWR, PIEZO1, PON2, PPP6R1,
PRKCA, PRKCH, PRX, PSTPIP2, RAB11A, RP11-617D20.1, SEMA6A, SLC2A5, SLC48A1, SNAP47, SPARC, SPATS2L, SPRED2, ST3GAL5, STX3, TAPBPL, TBX21, TMEM204, TNFRSF1B, TNIP1, TPP1, TRAM2, TSPAN7, TUBA4A, ZC3H7A,
ZNF827
